Organism: Homo sapiens
Source: Enrichr library DisGeNET
Set type: genes associated with a disease
Resource: https://www.disgenet.org

Genes (28):
RAB18, MED13L, DGCR2, DGCR8, FLNA, COL11A2, BMPR1B, TBX1, DGCR6, TBC1D20, CD6, FRAS1, MAPK1, SOX11, FREM2, EIF4A3, ACVR2A, GRIP1, SATB2, FREM1, COL11A1, DLX6, MYMK, EBF3, ESS2,
AMER1, COL2A1, SOX9

Gene list: Pierre Robin Syndrome
